Organism: Sus scrofa
Source: Gene Ontology annotations
Aspect: biological process
Evidence codes: IBA biological aspect of ancestor; IEA electronic annotation

Genes annotated directly (5):
- BGLAP (bone gamma-carboxyglutamate protein): involved in, IEA
- METTL1 (methyltransferase 1, tRNA methylguanosine): involved in, IBA; IEA
- CYP24A1 (cytochrome P450 family 24 subfamily A member 1): involved in, IBA; IEA
- SPP1 (secreted phosphoprotein 1): involved in, IEA
- CDKN2D (cyclin dependent kinase inhibitor 2D): involved in, IEA

Further genes annotated to more specific terms (6):
CDON FES NCOA3 PIM1 SFRP1 VDR

GO term: response to vitamin D
Any process that results in a change in state or activity of a cell or an organism (in terms of movement, secretion, enzyme production, gene expression, etc.) as a result of a vitamin D stimulus.
Identifier: GO:0033280
Synonyms: response to calciferol
Parent terms: is a response to vitamin; is a response to lipid; is a response to oxygen-containing compound
Child terms with annotated genes: cellular response to vitamin D (7)
